Gene set: Increased Regulatory T Cell Number MP:0004973
Species: Mus musculus
Database: Enrichr library MGI Mammalian Phenotype Level 4 2024
Set type: genes associated with a phenotype
Resource: http://www.informatics.jax.org/

Genes (21):
Bcl2l11, Cd247, Cd5, Ctsl, Fgl2, Hbs1l, Ikbkb, Il2, Lrba, Lrrc8a, MIR146A, Nfatc1, Pdcd1, Pi16, Ptgdr, Ptpn22, Setd5, Sytl1, Tgfb1, Trex1, Txnip
